# Valeric acid

Organism: Homo sapiens
Source: DSigDB
Evidence: text mining of abstracts

Genes named with it (3):
- LBR (lamin B receptor): PMID 23454805, 23827196, 24162086, 22810062, 19958801
- NRG1 (neuregulin 1): PMID 23965393, 23463566, 22648752, 19854994, 23031615, 20059929
- INS (insulin): PMID 21115111, 20923581, 20059929, 19930761, 24748202
